# GO0031941 filamentous actin

Organism: Rattus norvegicus
Source: miEAA, miRWalk GO mature

microRNAs (4):
rno-miR-338-3p, rno-miR-293-5p, rno-miR-21-5p, rno-miR-29c-3p
